Organism: Macaca mulatta
Source: Gene Ontology annotations
Aspect: molecular function
Evidence codes: IBA biological aspect of ancestor

Genes annotated directly (1):
- UBE2V1 (ubiquitin conjugating enzyme E2 V1): enables, IBA

GO term: plasmanylethanolamine desaturase activity
Catalysis of the reaction:1-(1,2-saturated alkyl)-2-acyl-sn-glycero-3-phosphoethanolamine + 2 Fe(II)-[cytochrome b5] + 2 H+ + O2 = 1-O-(1Z-alkenyl)-2-acyl-sn-glycero-3-phosphoethanolamine + 2 Fe(III)-[cytochrome b5] + 2 H2O.
Identifier: GO:0050207
Synonyms: plasmenylethanolamine desaturase activity
Parent terms: is a oxidoreductase activity, acting on paired donors, with oxidation of a pair of donors resulting in the reduction of molecular oxygen to two molecules of water
